microRNA set: HOXA4
Species: Homo sapiens
Database: miEAA, TransmiR Transcription factors precursor

microRNAs (162):
hsa-mir-612 hsa-mir-1278 hsa-mir-4690 hsa-mir-3913-1 hsa-mir-1236 hsa-mir-6748 hsa-mir-4781 hsa-mir-6799 hsa-mir-9-2 hsa-mir-4512 hsa-mir-12119 hsa-mir-6801 hsa-mir-1287 hsa-mir-2467 hsa-mir-3143 hsa-mir-499a hsa-mir-5695 hsa-mir-4453 hsa-mir-6840 hsa-mir-9-3 hsa-mir-148b hsa-mir-454 hsa-mir-6825 hsa-mir-6862-2 hsa-mir-33a
hsa-mir-629 hsa-mir-4748 hsa-mir-5009 hsa-mir-638 hsa-mir-6739 hsa-mir-4519 hsa-mir-4648 hsa-mir-548aw hsa-mir-8075 hsa-mir-7155 hsa-mir-609 hsa-mir-3909 hsa-mir-30e hsa-mir-4784 hsa-mir-4757 hsa-mir-639 hsa-mir-3655 hsa-mir-5706 hsa-mir-4258 hsa-mir-591 hsa-mir-301a hsa-mir-1539 hsa-mir-23b hsa-mir-6866 hsa-mir-8077
hsa-mir-1303 hsa-mir-9898 hsa-let-7i hsa-mir-6751 hsa-mir-6797 hsa-mir-6721 hsa-mir-6864 hsa-mir-4747 hsa-mir-550a-1 hsa-mir-106b hsa-mir-4485 hsa-mir-6769a hsa-mir-3162 hsa-mir-593 hsa-mir-30c-1 hsa-mir-1285-1 hsa-mir-877 hsa-mir-6761 hsa-mir-5585 hsa-mir-6757 hsa-mir-589 hsa-mir-6793 hsa-mir-6878 hsa-mir-1291 hsa-mir-1183
hsa-mir-6505 hsa-mir-3940 hsa-mir-3122 hsa-mir-6079 hsa-mir-5087 hsa-mir-4511 hsa-mir-548d-1 hsa-mir-3651 hsa-mir-4638 hsa-mir-10393 hsa-mir-4706 hsa-mir-6857 hsa-mir-640 hsa-mir-27b hsa-mir-6081 hsa-mir-5004 hsa-mir-4441 hsa-mir-4651 hsa-mir-24-1 hsa-mir-4440 hsa-mir-6778 hsa-mir-6796 hsa-mir-1178 hsa-mir-6862-1 hsa-mir-4639
hsa-mir-1266 hsa-mir-3121 hsa-mir-761 hsa-mir-3654 hsa-mir-4779 hsa-mir-554 hsa-mir-320a hsa-mir-3662 hsa-mir-4517 hsa-mir-2278 hsa-mir-6865 hsa-mir-4655 hsa-mir-1302-11 hsa-mir-6077 hsa-mir-1302-2 hsa-mir-1302-10 hsa-mir-6766 hsa-mir-2116 hsa-mir-3163 hsa-mir-7106 hsa-mir-12136 hsa-mir-4657 hsa-mir-6755 hsa-mir-628 hsa-mir-93
hsa-mir-103a-2 hsa-mir-3140 hsa-mir-6859-1 hsa-mir-6798 hsa-mir-4738 hsa-mir-4667 hsa-mir-4999 hsa-mir-762 hsa-mir-4653 hsa-mir-6836 hsa-mir-7976 hsa-mir-4306 hsa-mir-1180 hsa-mir-6833 hsa-mir-6125 hsa-mir-3652 hsa-mir-339 hsa-mir-25 hsa-mir-103a-1 hsa-mir-6806 hsa-mir-3159 hsa-mir-4503 hsa-mir-1302-3 hsa-mir-6759 hsa-mir-5094
hsa-mir-1908 hsa-mir-6861 hsa-mir-627 hsa-mir-6859-3 hsa-mir-6831 hsa-mir-4666a hsa-mir-2909 hsa-mir-7109 hsa-mir-3146 hsa-mir-8066 hsa-mir-335 hsa-mir-1255a
